RPS6KA3 (ribosomal protein S6 kinase A3)
Homo sapiens, KEA3, PIPs library

Content: binding partners predicted by PIPs

Interacting proteins (81):
- ADAM33 (ADAM metallopeptidase domain 33)
- AMPH (amphiphysin)
- ARHGEF1 (Rho guanine nucleotide exchange factor 1)
- ATP1A1 (ATPase Na+/K+ transporting subunit alpha 1)
- BCL2 (BCL2 apoptosis regulator)
- BTG1 (BTG anti-proliferation factor 1)
- C1QBP (complement C1q binding protein)
- CASP9 (caspase 9)
- CD3E (CD3 epsilon subunit of T-cell receptor complex)
- CD3G (CD3 gamma subunit of T-cell receptor complex)
- CD44 (CD44 molecule (IN blood group))
- CEBPB (CCAAT enhancer binding protein beta)
- DAPK1 (death associated protein kinase 1)
- DOK1 (docking protein 1)
- DUSP1 (dual specificity phosphatase 1)
- DUSP10 (dual specificity phosphatase 10)
- DUSP16 (dual specificity phosphatase 16)
- DUSP2 (dual specificity phosphatase 2)
- DUSP3 (dual specificity phosphatase 3)
- DUSP6 (dual specificity phosphatase 6)
- EEF1B2 (eukaryotic translation elongation factor 1 beta 2)
- ELK1 (ETS transcription factor ELK1)
- EPOR (erythropoietin receptor)
- ETS1 (ETS proto-oncogene 1, transcription factor)
- F11 (coagulation factor XI)
- F7 (coagulation factor VII)
- GAB1 (GRB2 associated binding protein 1)
- GJA1 (gap junction protein alpha 1)
- GRK2 (G protein-coupled receptor kinase 2)
- GZMB (granzyme B)
- HGF (hepatocyte growth factor)
- HSF1 (heat shock transcription factor 1)
- HSP90AA1 (heat shock protein 90 alpha family class A member 1)
- HSPB8 (heat shock protein family B (small) member 8)
- IRAK1 (interleukin 1 receptor associated kinase 1)
- IRS1 (insulin receptor substrate 1)
- JUN (Jun proto-oncogene, AP-1 transcription factor subunit)
- JUND (JunD proto-oncogene, AP-1 transcription factor subunit)
- KLK3 (kallikrein related peptidase 3)
- KRT8 (keratin 8)
- LCK (LCK proto-oncogene, Src family tyrosine kinase)
- LYN (LYN proto-oncogene, Src family tyrosine kinase)
- MAP2K2 (mitogen-activated protein kinase kinase 2)
- MAPK3 (mitogen-activated protein kinase 3)
- MAPK8 (mitogen-activated protein kinase 8)
- MAPT (microtubule associated protein tau)
- MGMT (O-6-methylguanine-DNA methyltransferase)
- MINK1 (misshapen like kinase 1)
- NFASC (neurofascin)
- NGFR (nerve growth factor receptor)
- NR4A2 (nuclear receptor subfamily 4 group A member 2)
- OSBPL6 (oxysterol binding protein like 6)
- PDGFRB (platelet derived growth factor receptor beta)
- PDPK1 (3-phosphoinositide dependent protein kinase 1)
- PEA15 (proliferation and apoptosis adaptor protein 15)
- PLAT (plasminogen activator, tissue type)
- PLCB1 (phospholipase C beta 1)
- PRKCE (protein kinase C epsilon)
- PRKCZ (protein kinase C zeta)
- PTPRA (protein tyrosine phosphatase receptor type A)
- PTPRC (protein tyrosine phosphatase receptor type C)
- PTPRE (protein tyrosine phosphatase receptor type E)
- PTPRR (protein tyrosine phosphatase receptor type R)
- RAB4A (RAB4A, member RAS oncogene family)
- RAF1 (Raf-1 proto-oncogene, serine/threonine kinase)
- RPS6KA2 (ribosomal protein S6 kinase A2)
- RPS6KA5 (ribosomal protein S6 kinase A5)
- SGK3 (serum/glucocorticoid regulated kinase family member 3)
- SMAD2 (SMAD family member 2)
- SNCG (synuclein gamma)
- SORBS3 (sorbin and SH3 domain containing 3)
- SPTBN1 (spectrin beta, non-erythrocytic 1)
- STAT3 (signal transducer and activator of transcription 3)
- STAT5A (signal transducer and activator of transcription 5A)
- STMN1 (stathmin 1)
- STMN2 (stathmin 2)
- SYK (spleen associated tyrosine kinase)
- TH (tyrosine hydroxylase)
- TOB1 (transducer of ERBB2, 1)
- TUBB (tubulin beta class I)
- ZAP70 (zeta chain of T cell receptor associated protein kinase 70)
